Organism: Homo sapiens
Source: Probes & Drugs

Targets (7):
- BLM (BLM RecQ like helicase): biochemical pActivity 8.4
- TPH1 (tryptophan hydroxylase 1): inhibitor
- TPH2 (tryptophan hydroxylase 2): inhibitor
- PMP22 (peripheral myelin protein 22): biochemical pActivity 4.47
- NFO: biochemical pActivity 5.5
- PAH (phenylalanine hydroxylase): inhibitor
- GRIN1 (glutamate ionotropic receptor NMDA type subunit 1): biochemical pActivity 7.06

Compound: FENCLONINE
